ZNF257 (zinc finger protein 257)
Homo sapiens, ChEA3, ARCHS4 co-expression library

Content: the 300 genes whose expression follows the factor's most closely across public RNA-seq samples

Co-expressed genes (300):
ZNF713, FAM221A, ZBTB8B, ZBTB8A, AP4S1, TCF23, ZNF716, PKD1L2, OR7D2, TSLIG3C, ZNF793, HCAR1, CA5A, IGHD1-1, IGHD1-14, IGHD1-20, IGHD1-26, IGHD1-7, IGHD1OR15-1A, IGHD1OR15-1B, IGHD2-21, IGHD4-11, IGHD4-17, IGHD4-23, IGHD4-4,
IGHD4OR15-4A, IGHD4OR15-4B, IGHD5-12, IGHD5-18, IGHD5-24, IGHD5-5, IGHD5OR15-5A, IGHD5OR15-5B, IGHD6-13, IGHD6-19, IGHD6-25, IGHD6-6, IGHD7-27, IGHVIII-22-2, TRBD1, TRDD1, TRDD2, TRDD3, NMTRS-TGA3-1, TRIM60P10Y, ELOCP4, IGHD3OR15-3A, IGHD3OR15-3B, TSPY21P, NPFFR1,
ELOCP13, KRTAP5-14P, YWHAEP2, ZNF556, TSPY16P, MTND3P3, IGHD2OR15-2A, IGHD2OR15-2B, NMNAT1, ELOCP9, TMEM266, ZNF850, CDY8P, MORN3, ZNF665, MTND3P20, ZNF674, NFE2L1, MTND4P30, IZUMO2, USP9YP24, ZNF506, KIR3DX1, PRR19, OLA1P3,
ZNF554, LRRC57, RHBG, DAND5, U2AF2, NUGGC, ATP1A4, IGKV2D-36, ZNF383, ZNF99, MOGAT3, ELOCP10, ELOCP34, TLCD2, GTF2IRD2, SLC52A1, ZNF90, HDLBP, PTGES3L, GEMIN6, ATXN7L3, MRPS17P1, RPS6P20, PCDHB1, TMEM105,
CEACAM22P, ZNF726, PPP5D1P, CDC42BPB, ADGRD2, XKR9, RPS6KA5, ELOCP33, ZNF626, BLTP2, MCF2L2, RBM22P2, BCAS4, CRIPTOP1, GANAB, P2RX5-TAX1BP3, ZNF774, CCNB3P1, BRK1P2, TAOK2, C5AR2, CNR2, TRIM73, POLN, TCEANC2,
TSPAN10, ZNF8, AMD1P4, ZBTB3, ABHD1, ZNF891, LYRM4, MINK1, CSTL1, UPF1, GYG2P1, GNB1, SH2D3A, ZNF829, RBMY2UP, APH1A, NOP9, EIF4G1, ZNF208, KIF6, CATSPERG, INPPL1, IGHVII-67-1, SPIRE2, ZNF431,
ZDHHC24, UBE2V1P7, BNIP3P28, PGBD4, NACC1, SLC26A8, MOGS, PDE4C, ZNF320, KCTD19, ELOCP17, DMC1, CATIP, CHMP4B, SLC35E3, ZNF675, TMEM213, IDO2, PKD2L2, FAM168B, SLC25A45, MGAT4B, HERC2P5, HERC2P8, FAAP24,
ACBD7, BCL2L15, SH3BP5L, LHFPL5, FLII, ZNF70, PSPN, MTFMT, SLC27A5, PPP1R9B, EBPL, PXMP4, SKA1, ZNF557, ARF3, ISY1-RAB43, GPR82, SMG5, TAF8, MPV17L, RAB35, USHBP1, SCLY, ZNF430, P4HB,
CENPB, TMEM68, PRPF19, BAG6, OLA1P2, PCDHGA6, SLC36A2, TERB1, DNAJC5, CLN3, ZNF101, PRRC2A, KCNG4, FER1L5, CFAP92, ZNF835, ZNF273, STMND1, KDM5C, YKT6, GLB1L3, PABIR3, HDGF, PDCD6IPP2, SHE,
GTF3C1, PDE11A, ZNF969P, ZNF785, USP5, AKT1, PLXNB2, MYH9, SEPTIN14, CYP3A43, RIPPLY3, SLC25A21, FAM227A, MANSC1, SDF4, FAM153CP, STPG1, TRAF7, ACTG1P9, PLA2G4C, PKM, F2RL3, RAD23B, OPRD1, LRRC36,
NUCB1, LRRD1, GPR107, NELFB, SLC9A4, IFT22, ALG14, CRPPA, CCDC122, CFAP74, ZDHHC5, SLC25A16, NEK5, PCDHA9, GABPB2, PDZD7, TMEM116, ANKRD52, LRRC59, LYPD5, GRINA, ZNF843, ZNF382, NEURL4, MFN2,
SREBF2, PRKCSH, SBF1, TPTE2P2, SZRD1, TSGA13, MTO1, CFAP221, APOC1P1, UQCRHL, ZNF100, CIC, HELB, ZNF321P, INTS1, SEC61A1, ZNF844, SCAF1, LAMP1, XPNPEP3, DAPK2, COX18, CTNNA1, LINC02210, NEK8
